Organism: Sus scrofa
Source: Gene Ontology annotations
Aspect: molecular function
Evidence codes: IBA biological aspect of ancestor; IEA electronic annotation

Genes annotated directly (1):
- CYP27A1 (cytochrome P450 family 27 subfamily A member 1): enables, IBA; IEA

GO term: cholesterol 26-hydroxylase activity
Catalysis of the reaction: cholesterol + H+ NADPH + O2 = 26-hydroxycholesterol + H2O + NADP+.
Identifier: GO:0031073
Parent terms: is a steroid hydroxylase activity; is a oxidoreductase activity, acting on paired donors, with incorporation or reduction of molecular oxygen, another compound as one donor, and incorporation of one atom of oxygen
